# hsa-miR-362-3p

Organism: Homo sapiens
Source: Harmonizome dataset TargetScan Predicted Nonconserved microRNA Targets
Set type: microRNA
Association: target gene-microRNA associations predicted using nonconserved miRNA seed sequences
Measurement: association by computational motif search

Genes (531):
BPI, ANK3, RPEL1, RLN1, GLRA3, NRDE2, ASPH, LCORL, C5AR2, NRBF2, HAVCR2, ERCC6, RBP3, MCAM, QNG1, KLHL2, MALT1, ARHGAP21, SMNDC1, GDPD1, USP22, CLDND1, ADGRF5, KCNJ10, BCAP31,
GJA3, CADPS2, NUBPL, TCEA1, CHMP7, FAM174A, CBLN2, C9orf72, CDK1, ADAD1, CCDC88C, COL9A3, NLRP9, VDAC1, ZNF304, WDR20, AHSA2P, CD36, FAH, LANCL3, RNF139, RASSF2, AP5M1, NOM1, LINC02694,
PRKCI, VEZF1, SLC6A2, SSRP1, CARD14, NETO2, POC1B, TP53AIP1, WASHC2C, CEP85L, ZNF655, ZSCAN20, OTULINL, WASHC2A, SH3BP5L, AK4, PPCS, CNKSR3, VOPP1, EIF4B, RALA, BMPR1B, TUBGCP5, PCDHB10, CD82,
CTDSPL2, RPS10-NUDT3, ADAM33, NECTIN4, PCYOX1, NHSL1, CLU, ENPP4, FPGT, TARP, ZNF581, TMEM97, RAB12, ZFY, CABLES1, VSX1, AAMP, SLC19A4P, FAM90A1, PAIP2B, SFXN2, ACP1, NUDT3, FCGR2B, REG4,
SEZ6L, FAM76B, TRIM9, TRIM55, TASL, USP19, WWOX, SEC14L3, ZNF367, ADAMTS1, PPP1R3F, MED28, PRKACB, TANC1, HMGB2, VPS4B, ITGA1, CCNI2, TAF2, RHPN2, WDR5B, NEIL2, NDUFA5, TLCD4-RWDD3, CACNA1D,
CLN6, PLS1, NKAPD1, RUVBL1, CIAPIN1, LRIF1, CLSTN1, MAP2, PCDH11X, PCDH11Y, KCNS1, LAMB3, BCL9, SPRYD3, CARD11, ODR4, SAXO2, AKT3, SOX17, WDFY1, PTGDR, EPPK1, ERMAP, GLTP, LRRC1,
EIF4G3, EIF4G1, IARS1, SNRNP48, RBMS2, SYT15, CSGALNACT1, TRAK1, DNAJC24, NDC1, EXOG, GOLGA1, GASK1A, DPM2, COPS7B, ADIPOR2, CIMIP6, DZANK1, DIS3L2, HSD17B6, MLYCD, CHIC1, NANOS1, MIER1, KCTD7,
SHISA7, ZNF667, B3GNT6, PRDM13, FAM149B1, PLEKHA3, SRSF4, EDRF1, CENPS, ADD2, CASP10, NTHL1, COL13A1, POU2AF2, CCNJL, TATDN2, TANGO6, TRAFD1, TMTC2, RFK, ATP1B3, SRSF10, TGFBI, PSAPL1, ZNF12,
ZBTB14, PIGA, FAM177A1, ZNF81, REST, POT1, PRR9, OR2H1, ARL2BP, GXYLT1, CDS2, CFAP410, FOXI1, STX7, SLC10A2, SLC2A2, ABL2, METTL9, SYT4, CYB5D2, FIGNL2, SLFN11, PPIA, ABCG1, ZNF850,
ARHGEF6, CHD7, CDCA4, RTL6, NUP50, TNFSF11, SPTLC2, MAGOHB, ZC3H13, MAP3K14, TRPC1, THSD7B, LYSMD3, QSOX1, POLR3G, NBN, CAMK1D, MRPS26, AQP3, PRKAR2B, MRTFA, GSAP, SKIC3, LRRTM4, SLC36A1,
ZFR, CCDC144NL, CCDC28A, PDE5A, UBE3B, EVA1A, EIF3C, ARHGAP42, USP36, CDH13, HEMK2, TMEM229A, DHCR24, DTNA, SNTB1, PCGF3, ENSA, GLIS2, SLC37A3, NPC1, ATAD1, MACC1, ATP6V1G3, NKD1, RNF19B,
TMEM126B, PTDSS1, EIF3CL, POMGNT2, H2BW2, CFAP263, KCNJ6, MESD, KLRG1, COL19A1, ADO, MLLT10, BEX4, NBEA, APOBEC2, PDCD7, ASCC3, SCGN, RPL26L1, SLC13A2, TBX21, FRMD6, MCM6, CARD8, RREB1,
PROCR, TMBIM6, MAP7D2, AJUBA, SCN4A, UVSSA, HMGA2, ARMH3, CLDN16, KDM1A, SHB, SLC44A1, PRR34, MAPK4, ZNF682, DENND1A, SOHLH2, SIAH2, CCDC169-SOHLH2, ZBTB8A, SLC17A4, REEP3, HOOK1, ADRB3, ZNF451,
NPAS3, ZDHHC3, KCNMA1, CSRNP2, NLK, ATP5MC1, ZNF548, RNF38, NFE2, FOXR2, NF2, APOA5, ARHGEF25, POMT1, CCDC90B, FGF4, SBNO1, FAM53C, MAP4K5, PLP1, ZCCHC10, TCAF1, PLEKHG7, LYRM4, ABCD2,
POF1B, GADL1, MAF, GPX6, CHTOP, CMTR2, CNOT6, XKR9, NSUN2, NR2E3, JPH1, ZNF346, GPR4, COBL, ERGIC1, COQ8A, SLC5A6, RER1, CNPY4, OPCML, ANKLE2, INPP5D, UTP14C, NAPEPLD, G3BP1,
LYRM1, TOR1AIP1, ANAPC11, WDR41, PANX2, CCDC71L, SYAP1, MAPKAPK2, TDRD6, CNTNAP2, FSTL3, ZFYVE26, NRG1, FAM3C, TMEM223, FOXO3, PGAM1, RFLNB, PGAM4, MYOZ3, ENPP6, PAX7, TNFAIP8, TRIM48, PPP1R9A,
TMEM9B, PPM1F, ADAR, OAS3, DCAKD, BCL10, C1orf216, STEAP2, ZYG11A, HCN3, ARHGEF12, USP30, PARP16, RDH14, ZNF605, STXBP5, CHL1, JAGN1, ATF3, PERP, CD59, GRIN2A, KRT74, ATAD3B, PDCD2,
GALC, SIM1, FANCM, NRG4, APOOL, ACAP2, TPBG, KCNK10, PDGFRA, GLUD2, CDAN1, ATP6V1C1, TRIM17, FABP1, KCTD10, ZNF483, NIP7, ZNF596, MKRN1, FARSA, PPIE, NT5C1B-RDH14, CPAP, DUSP18, ADCYAP1,
PIF1, STK36, MAPT, CFAP251, MYT1, RBM44, MTF2, CAMK2B, GPT2, POFUT2, SPG21, PRDM9, GLE1, RHBDL3, CFTR, RFXAP, SPTBN2, BTN2A2, BORCS5, ABLIM1, TNFRSF21, LRRC27, GIMAP8, PGAP2, KBTBD2,
CYP11B2, MYOD1, NUPR1, DDX6, AP4S1, WNT2, STEEP1, SEC22C, RPL15, HYCC1, NSMAF, ZNF230, CR2, FLYWCH1, HCST, LHX4, NAGPA, RAB23, TMEM68, PABIR2, USP9Y, PARS2, TP53RK, TMEM225, PLA2G4F,
GSTM3, TMEM215, USF1, ZXDC, STC2, AMACR, ZMAT2, DZIP3, IRF2BP2, RNF112, PPM1D, KCNH5, NHLRC2, SLC26A11, ZNF862, COXFA4, SH3RF1, RADX, DKK3, PHF5A, SCAF11, NRP2, PELI2, IQCB1, HACE1,
RCCD1, AKAP7, LLPH, ILRUN, FAM184A, ARHGEF39

Link: http://www.targetscan.org/cgi-bin/targetscan/vert_70/targetscan.cgi?mirg=hsa-miR-362-3p
